Compound: COUMESTROL
Species: Homo sapiens
Database: DGIdb

Targets (10):
- ESR1 (estrogen receptor 1): DTC
- FEN1 (flap structure-specific endonuclease 1): DTC
- GLS (glutaminase): DTC
- MAPT (microtubule associated protein tau): DTC
- NFE2L2 (NFE2 like bZIP transcription factor 2): DTC
- POLB (DNA polymerase beta): DTC
- RACGAP1 (Rac GTPase activating protein 1): DTC
- RECQL (RecQ like helicase): DTC
- SUMO1 (small ubiquitin like modifier 1): DTC
- TAS2R14 (taste 2 receptor member 14): agonist; GuideToPharmacology
